GOBP_PROTEIN_LOCALIZATION_TO_ACTIN_CYTOSKELETON
Homo sapiens, MSigDB 2026.2.Hs, GO biological process

protein localization to actin cytoskeleton

Exact source: GO:1903119

Members (7):
PPP1R9B USH1C FILIP1L LUZP1 FILIP1 ANKS4B CTTNBP2NL
